# Parkinson's Disease 26

Organism: Rattus norvegicus
Source: Rat Genome Database disease ontology annotations
Evidence codes: ISO sequence orthology

Genes annotated directly (1):
- Rab32 (RAB32, member RAS oncogene family): ISO from ClinVar | susceptibility, ISO from OMIM

Identifier: DOID:9007415
Synonyms: PARK26; Parkinson disease 26, autosomal dominant, susceptibility to
Parent terms: is a Parkinson's disease
